Signature: Lung_Showe09_29genes
Species: Homo sapiens
Database: GeneSigDB
Description: Table 2. 29 genes that distinguish patients with NSCLC from controls with nonmalignant lung disease ordered by their contribution to the final classification score
Tissue: Lung
Study organism: Human
Platform: Illumina HumanWG 6 V2
Source paper: PMID 19951989, Table21

Genes (28):
- ACOT13 (acyl-CoA thioesterase 13)
- ASCC3 (activating signal cointegrator 1 complex subunit 3)
- BABAM1 (BRISC and BRCA1 A complex member 1)
- BABAM2 (BRISC and BRCA1 A complex member 2)
- BAIAP2 (BAR/IMD domain containing adaptor protein 2)
- C19orf12 (chromosome 19 open reading frame 12)
- CREB1 (cAMP responsive element binding protein 1)
- DNAJB14 (DnaJ heat shock protein family (Hsp40) member B14)
- DYRK2 (dual specificity tyrosine phosphorylation regulated kinase 2)
- FAM110A (family with sequence similarity 110 member A)
- GTPBP10 (GTP binding protein 10)
- HACD3 (3-hydroxyacyl-CoA dehydratase 3)
- MRE11 (MRE11 double strand break repair nuclease)
- MYADM (myeloid associated differentiation marker)
- PCNX2 (pecanex 2)
- QNG1 (Q-nucleotide N-glycosylase 1)
- REST (RE1 silencing transcription factor)
- ROGDI (rogdi atypical leucine zipper)
- RSF1 (remodeling and spacing factor 1)
- SERPINI2 (serpin family I member 2)
- SLC1A5 (solute carrier family 1 member 5)
- TEX30 (testis expressed 30)
- TMEM41A (transmembrane protein 41A)
- TRIO (trio Rho guanine nucleotide exchange factor)
- USP48 (ubiquitin specific peptidase 48)
- WASHC3 (WASH complex subunit 3)
- YY1 (YY1 transcription factor)
- ZSCAN2 (zinc finger and SCAN domain containing 2)
